# TAL2 (TAL bHLH transcription factor 2)

Organism: Homo sapiens
Source: ChEA3, ARCHS4 co-expression library
Content: the 300 genes whose expression follows the factor's most closely across public RNA-seq samples

Co-expressed genes (300):
OR2F2, PHKBP2, FGF7P2, MRPS36P3, CA5AP1, TAS2R2, PHF3, SNRPGP12, MARCKS, OTX2, IGDCC4, MTND4P9, RBBP4, HSPD1P5, FAM184A, OR6C75, MEMO1P4, OTX1, PTBP2, MIR1915HG, SIGLEC28P, NHSL1, SYNC, CHD1L, DPY30,
SVIL2P, MYL11, RPA3, TUBB4BP2, NCKAP5, CDH2, MORF4L1, ZNF823, LDHAL6A, RFX4, WNK3, CDK5P1, DLL1, MSMO1, TMEM81, CHD7, OR4Q3, TRBJ1-3, CAV3, SKP1, KIF15, PAFAH1B2, FANCB, SERF1A, MRPL22,
MRPS21P7, TFPI, STX8P1, TSPAN6, SOX7, IDH1, HDAC1P2, ACTRT2, NREP, MSRB2, MAPK1IP1L, ARL6IP1, ZNF195, SQSTM1P1, PCDHB2, PLCH1, TPI1, TMSB15A, TMEM98, CCNB2P1, RBM4, SRP9, MYL1, ENAH, FKBP3,
SEC61A2, WSB1, FOXG1, ZNF250, MTCO1P52, IFT81, CKB, TBL1XR1, BNIP3, ARID2, TNNI1, FBP2, ZNF738, FZD3, TOX3, PRND, HDAC2, MRPS21P8, OR1L6, PGM3, HS3ST3B1, C1QL1P1, OSTC, MIX23P5, ENO3,
DAAM1, EIF1B, SNRPCP9, UBE2E3, APOBEC2, RAMAC, BBS10, FAM234B, JAM3, NR6A1, PCMTD1P2, SNRPE, SKIDA1, FREM3, SLC2A3, CCDC81, KRT18P65, DHRS7C, HIGD1AP16, TMEM256P2, NDUFS4, ZNF626, SALL4, SRSF6, TNNC2,
UNC93A, RTTN, PSMC1P6, ACTA1, OR6C69P, MFAP2, MTCL3, RANBP17, BRD3, TNNI2, ELOVL6, SOX11, DCLRE1C, JAM2, STMN1, TCEAL9, RPL3L, ARHGAP19-SLIT1, SMIM8, GOLGA2P9, F2RL2, SMPX, FDFT1, OR8D4, ARMC8,
VEZT, PAPSS1, BTF3L4, SMTNL1, EVI5, RHBDF1P1, ARL17B, CACNG1, TMEM161BP1, MINK1, BEX3, NAALAD2, DYRK4, SDCBP, ZNF280D, TUBA1A, TMEM14B, PIGF, RALGAPA1P1, KLHL28, MARCHF6, CDC25C, GLYATL1P2, CXADR, PHACTR2,
CSRP2, FANCL, NKAIN3, ZNF286A, GNG5, P4HA1, RCN2, RPL23AP62, SRP14, H2AZ1, NPY, CCKBR, RBM24, SMTNL2, GSTA4, HMGCS1, GAPDHP22, VGLL2, VBP1, ZFHX4, SLN, MORF4L2, SINHCAF, NLGN4Y, LYPD6B,
CWC27, ZFAND6, ADH5, SOX4, ESD, CLHC1, SRSF3, CENPE, SUMO2, ARF3, GULP1, APH1A, MRPL50, ACSM4, PDK1, ANXA11, DUSP13B, INTU, ZNF608, OSTCP8, GNB1, DRD2, CAP2, IMMP1L, FITM1,
MAP1B, USP22, CKM, MLLT11, ZIC2, MYLK2, LSM5, TMOD4, SGCA, MYOZ1, MGST2, BBS9, DCUN1D4, IPO5P1, TMEM237, FLRT3, RO60, TNNT3, MYOT, ADSS1, SERINC5, RPL7P8, RAB5C, HNRNPL, LIX1,
WDR72, COX6A2, PYGM, CCDC90B, MEIOB, CYP4F27P, AUTS2, CASQ1, TMEM38A, NHEJ1, SZRD1, TRIM59, MTF2, ZNF260, UGGT2, BBIP1, KLHL38, ATXN7L3, ANKRD23, LHFPL7, NLN, KDM5B, ESYT2, ISY1-RAB43, MYBPC2,
MYH9, MAP3K13, KLHL23, PPP1R9B, MAGED1, PGAM2, TGOLN2, MAGED4B, SEC61A1, LRRC2, TTC34, SRL, TMEM38B, COXFA4, N4BP2, PDLIM3, OR9N1P, MTA2, ZNF300, CEP70, FAM13C, MYADML2, LASP1, DNM2, EFNA5
